chorion
Danio rerio, ZFIN single-gene phenotypes, by affected structure or process

The egg shell.

Identifier: ZFA:0000329
Parent terms: is a extraembryonic structure
Aspect: zebrafish anatomy

Genes whose perturbation gives this phenotype (15):
- buc (bucky ball): (malformed) buc<p106re/p106re> ZDB-PUB-080630-14
- esr2a (estrogen receptor 2a): (deformed) esr2a<umo11> ZDB-PUB-170412-2
- gnav1 (guanine nucleotide binding protein (G protein) alpha v1): (decreased stability) gnav1<uk10/uk10> (AB/TU) ZDB-PUB-240511-4
- larp6a (La ribonucleoprotein 6, translational regulator a): (increased fragility) larp6a<kg139/+> (AB) ZDB-PUB-200216-3; (decreased diameter) larp6a<kg139/+> (AB) ZDB-PUB-200216-3
- mid1ip1l (MID1 interacting protein 1, like): (decreased size) mid1ip1l<t9792/t9792> ZDB-PUB-160312-8; (increased fragility) mid1ip1l<t9792/t9792> ZDB-PUB-160312-8
- ndr1 (nodal-related 1): (present) ndr1<hi975Tg/hi975Tg> ZDB-PUB-040708-1
- prss59.1 (serine protease 59, tandem duplicate 1): (absent) prss59.1<szu3/szu3> ZDB-PUB-240129-8; (structure) prss59.1<szu3/+> ZDB-PUB-240129-8; (structure) prss59.1<szu3/szu3> ZDB-PUB-240129-8; 1 more
- ptbp1a (polypyrimidine tract binding protein 1a): (soft) ptbp1a<p50ada> ZDB-PUB-090814-10
- slc30a1a (solute carrier family 30 member 1a): (zinc(2+) increased amount) WT + MO1-slc30a1a + MO4-tp53 ZDB-PUB-200403-148; (zinc(2+) present) WT + MO1-slc30a1a + MO4-tp53 ZDB-PUB-200403-148; (zinc(2+) increased amount) slc30a1a<sa17/sa17> (TL) ZDB-PUB-200403-148; 1 more
- spint1a (serine peptidase inhibitor, Kunitz type 1 a): (accumulation keratinocyte) WT + MO1-spint1a ZDB-PUB-070907-19; (accumulation keratinocyte) spint1a<hi2217Tg/hi2217Tg> ZDB-PUB-070907-19
- srp54 (signal recognition particle 54): (present) srp54<sa11820/sa11820> ZDB-PUB-201124-9
- valopa (vertebrate ancient long opsin a): (attached to fertilized egg) RW + CRISPR2-valopa + CRISPR3-valopa ZDB-PUB-161030-7
- valopb (vertebrate ancient long opsin b): (attached to fertilized egg) RW + CRISPR1-valopb + CRISPR2-valopb ZDB-PUB-161030-7
- xbp1 (X-box binding protein 1): (present) WT + MO3-xbp1 ZDB-PUB-201124-9
- ybx1 (Y box binding protein 1): (decreased elevation) ybx1<tsu3d5i/+> (TU) ZDB-PUB-180824-2; (decreased diameter) ybx1<tsu3d5i/+> (TU) ZDB-PUB-180824-2
